FOS (Fos proto-oncogene, AP-1 transcription factor subunit) (part 8 of 9)
Homo sapiens, GTRD 20.06

Method: at least one ChIP-seq meta-cluster of the factor in the promoter, -1000 to +100 bp from the transcription start site

Bound genes, continued:
RASGRP2, RASGRP3, RASIP1, RASL10A, RASL10B, RASL11A, RASL11B, RASSF1, RASSF1-AS1, RASSF2, RASSF3, RASSF3-AS1, RASSF4, RASSF5, RASSF6, RASSF7, RASSF8, RASSF8-AS1, RAVER1, RB1, RB1-DT, RB1CC1, RBAK, RBAK-RBAKDN, RBAKDN,
RBBP4, RBBP5, RBBP6, RBBP7, RBBP8, RBBP8NL, RBBP9, RBCK1, RBFA, RBFOX2, RBIS, RBKS, RBL1, RBL2, RBM10, RBM11P1, RBM12, RBM12B, RBM12B-AS1, RBM12B-DT, RBM14, RBM14-RBM4, RBM15, RBM15-AS1, RBM15B,
RBM17, RBM18, RBM19, RBM20, RBM22, RBM23, RBM24, RBM25, RBM26, RBM26-AS1, RBM27, RBM27-POU4F3, RBM28, RBM3, RBM33, RBM33-DT, RBM34, RBM38, RBM39, RBM4, RBM41, RBM42, RBM43, RBM45, RBM47,
RBM48, RBM4B, RBM5, RBM5-AS1, RBM6, RBM7, RBM8A, RBMS1, RBMS2, RBMS3, RBMS3-AS2, RBMS3-AS3, RBMX, RBMX2P1, RBMXL1, RBP1, RBP2, RBP4, RBP5, RBPJ, RBPMS, RBPMS-AS1, RBPMS2, RBSN, RBX1,
RC3H1, RC3H1-DT, RC3H2, RCAN1, RCAN2, RCAN2-DT, RCAN3, RCBTB1, RCBTB2, RCC1, RCC1L, RCC2-AS1, RCCD1, RCE1, RCHY1, RCL1, RCN1, RCN2, RCN3, RCOR1, RCOR2, RCOR3, RDH10, RDH10-AS1, RDH11,
RDH12, RDH13, RDH14, RDH5, RDM1, RDM1P5, RDUR, RDX, REC114, REC8, RECQL, RECQL4, RECQL5, REDIC1, REELD1, REEP1, REEP3, REEP4, REEP5, REEP6, REL, REL-DT, RELA, RELB, RELCH,
RELL1, RELL2, RELN, RELT, REM1, REN, REPIN1, REPS1, RER1, RERE, RERG, RERG-AS1, RERGL, RESF1, REST, RETREG1, RETREG2, RETREG3, RETSAT, REV1, REV3L, REX1BD, REXO1, REXO2, REXO4,
REXO5, RFC1, RFC2, RFC3, RFC4, RFC5, RFESD, RFFL, RFK, RFNG, RFPL4B, RFT1, RFTN1, RFTN2, RFWD3, RFX1, RFX2, RFX2-AS1, RFX3, RFX5, RFX8, RFXANK, RFXAP, RGCC, RGL1,
RGL2, RGL4, RGMA, RGMB, RGMB-AS1, RGP1, RGPD8, RGS10, RGS12, RGS13, RGS14, RGS16, RGS17, RGS18, RGS19, RGS2, RGS20, RGS22, RGS3, RGS4, RGS5, RGS5-AS1, RGS6, RGS7, RGS9,
RGS9BP, RGSL1, RHAG, RHBDD1, RHBDD2, RHBDD3, RHBDF1, RHBDF2, RHBDL3, RHCE, RHCG, RHEB, RHEBL1, RHEX, RHNO1, RHOA, RHOB, RHOBTB1, RHOBTB2, RHOBTB2-AS1, RHOBTB3, RHOC, RHOD, RHOF, RHOG,
RHOH, RHOJ, RHOQ, RHOT1, RHOT2, RHOXF1P2, RHPN1, RHPN1-AS1, RHPN2, RIBC1, RIBC2, RIC1, RIC3, RIC8A, RIC8B, RICTOR, RIDA, RIF1, RIGI, RIIAD1, RILP, RILPL2, RIMBP2, RIMKLA, RIMKLB,
RIMOC1, RIMS1, RIMS2, RIN1, RIN2, RIN3, RING1, RINL, RINT1, RIOK1, RIOK2, RIOK3, RIOX1, RIOX2, RIPK1, RIPK2, RIPK4, RIPOR1, RIPOR2, RIPOR3, RIPOR3-AS1, RIT1, RITA1, RLBP1, RLF,
RLIM, RLIMP1, RMC1, RMDN1, RMDN2, RMDN3, RMI1, RMI2, RMND1, RMND5A, RMND5B, RMP24, RMP64, RMRP, RN7SK, RN7SKP10, RN7SKP104, RN7SKP11, RN7SKP110, RN7SKP113, RN7SKP114, RN7SKP119, RN7SKP122, RN7SKP123, RN7SKP13,
RN7SKP158, RN7SKP160, RN7SKP168, RN7SKP175, RN7SKP188, RN7SKP190, RN7SKP192, RN7SKP193, RN7SKP196, RN7SKP197, RN7SKP2, RN7SKP235, RN7SKP241, RN7SKP244, RN7SKP276, RN7SKP290, RN7SKP297, RN7SKP33, RN7SKP85, RN7SKP89, RN7SKP91, RN7SL1, RN7SL108P, RN7SL116P, RN7SL126P,
RN7SL153P, RN7SL156P, RN7SL169P, RN7SL176P, RN7SL183P, RN7SL184P, RN7SL198P, RN7SL2, RN7SL208P, RN7SL211P, RN7SL225P, RN7SL230P, RN7SL237P, RN7SL241P, RN7SL244P, RN7SL259P, RN7SL25P, RN7SL26P, RN7SL279P, RN7SL282P, RN7SL299P, RN7SL3, RN7SL30P, RN7SL322P, RN7SL326P,
RN7SL333P, RN7SL337P, RN7SL340P, RN7SL344P, RN7SL346P, RN7SL363P, RN7SL364P, RN7SL369P, RN7SL36P, RN7SL371P, RN7SL380P, RN7SL382P, RN7SL385P, RN7SL395P, RN7SL398P, RN7SL411P, RN7SL415P, RN7SL418P, RN7SL41P, RN7SL43P, RN7SL440P, RN7SL442P, RN7SL444P, RN7SL446P, RN7SL449P,
RN7SL454P, RN7SL456P, RN7SL45P, RN7SL470P, RN7SL471P, RN7SL472P, RN7SL473P, RN7SL477P, RN7SL499P, RN7SL4P, RN7SL513P, RN7SL51P, RN7SL521P, RN7SL525P, RN7SL52P, RN7SL531P, RN7SL541P, RN7SL543P, RN7SL555P, RN7SL561P, RN7SL575P, RN7SL577P, RN7SL600P, RN7SL606P, RN7SL623P,
RN7SL624P, RN7SL635P, RN7SL636P, RN7SL63P, RN7SL646P, RN7SL648P, RN7SL652P, RN7SL653P, RN7SL672P, RN7SL684P, RN7SL685P, RN7SL688P, RN7SL692P, RN7SL698P, RN7SL703P, RN7SL728P, RN7SL736P, RN7SL738P, RN7SL741P, RN7SL757P, RN7SL760P, RN7SL761P, RN7SL774P, RN7SL782P, RN7SL784P,
RN7SL832P, RN7SL845P, RN7SL849P, RN7SL87P, RNA5S12, RNA5SP111, RNA5SP121, RNA5SP122, RNA5SP124, RNA5SP131, RNA5SP146, RNA5SP152, RNA5SP155, RNA5SP156, RNA5SP157, RNA5SP166, RNA5SP168, RNA5SP18, RNA5SP180, RNA5SP19, RNA5SP199, RNA5SP200, RNA5SP201, RNA5SP204, RNA5SP21,
RNA5SP211, RNA5SP212, RNA5SP218, RNA5SP22, RNA5SP221, RNA5SP222, RNA5SP223, RNA5SP230, RNA5SP234, RNA5SP237, RNA5SP240, RNA5SP241, RNA5SP242, RNA5SP243, RNA5SP259, RNA5SP267, RNA5SP277, RNA5SP281, RNA5SP283, RNA5SP284, RNA5SP298, RNA5SP304, RNA5SP321, RNA5SP333, RNA5SP334,
RNA5SP354, RNA5SP38, RNA5SP390, RNA5SP40, RNA5SP402, RNA5SP404, RNA5SP41, RNA5SP415, RNA5SP416, RNA5SP417, RNA5SP419, RNA5SP420, RNA5SP425, RNA5SP429, RNA5SP432, RNA5SP434, RNA5SP436, RNA5SP44, RNA5SP441, RNA5SP442, RNA5SP448, RNA5SP45, RNA5SP458, RNA5SP463, RNA5SP478,
RNA5SP480, RNA5SP49, RNA5SP490, RNA5SP492, RNA5SP493, RNA5SP496, RNA5SP499, RNA5SP518, RNA5SP528, RNA5SP60, RNA5SP63, RNA5SP65, RNA5SP73, RNA5SP78, RNA5SP85, RNA5SP89, RNA5SP95, RNA5SP96, RNASE1, RNASE10, RNASE11, RNASE4, RNASE6, RNASE7, RNASEH1,
RNASEH1-DT, RNASEH2A, RNASEH2B, RNASEH2C, RNASEK, RNASEK-C17orf49, RNASET2, RND1, RND2, RND3, RNF10, RNF103, RNF103-CHMP3, RNF11, RNF111, RNF112, RNF113A, RNF114, RNF115, RNF121, RNF122, RNF123, RNF125, RNF126, RNF13,
RNF130, RNF135, RNF138, RNF138P2, RNF139, RNF139-DT, RNF14, RNF141, RNF144A, RNF144B, RNF145, RNF146, RNF149, RNF150, RNF157, RNF157-AS1, RNF166, RNF167, RNF168, RNF169, RNF17, RNF170, RNF175, RNF181, RNF182,
RNF183, RNF185, RNF187, RNF19A, RNF19B, RNF2, RNF20, RNF207, RNF212, RNF212B, RNF213-AS1, RNF214, RNF215, RNF216, RNF216P1, RNF217, RNF220, RNF222, RNF223, RNF224, RNF227, RNF24, RNF25, RNF26, RNF31,
RNF32, RNF32-DT, RNF34, RNF38, RNF39, RNF4, RNF40, RNF41, RNF43, RNF44, RNF5, RNF6, RNF7, RNFT1, RNFT1-DT, RNFT2, RNGTT, RNH1, RNLS, RNMT, RNPC3, RNPC3-DT, RNPEP, RNPEPL1, RNPS1,
RNU1-1, RNU1-105P, RNU1-108P, RNU1-124P, RNU1-138P, RNU1-142P, RNU1-148P, RNU1-19P, RNU1-2, RNU1-38P, RNU1-72P, RNU1-8P, RNU105B, RNU105C, RNU11, RNU11-2P, RNU11-5P, RNU12, RNU2-12P, RNU2-17P, RNU2-2, RNU2-21P, RNU2-23P, RNU2-24P, RNU2-37P,
RNU2-42P, RNU2-49P, RNU2-4P, RNU2-5P, RNU2-63P, RNU2-6P, RNU4-1, RNU4-14P, RNU4-2, RNU4-25P, RNU4-28P, RNU4-41P, RNU4-42P, RNU4-44P, RNU4-59P, RNU4-60P, RNU4-64P, RNU4-72P, RNU4-73P, RNU4-83P, RNU4-88P, RNU4-9P, RNU4ATAC, RNU4ATAC11P, RNU5A-1,
RNU5A-8P, RNU5B-1, RNU5B-4P, RNU5D-1, RNU5E-1, RNU5E-4P, RNU5E-6P, RNU5F-1, RNU5F-7P, RNU6-1, RNU6-1008P, RNU6-1013P, RNU6-1021P, RNU6-1031P, RNU6-1034P, RNU6-1039P, RNU6-103P, RNU6-104P, RNU6-1053P, RNU6-1060P, RNU6-1067P, RNU6-1073P, RNU6-107P, RNU6-1086P, RNU6-1105P,
RNU6-1106P, RNU6-1108P, RNU6-1110P, RNU6-1115P, RNU6-1116P, RNU6-1131P, RNU6-1136P, RNU6-1151P, RNU6-1154P, RNU6-1158P, RNU6-1160P, RNU6-1177P, RNU6-117P, RNU6-1181P, RNU6-1191P, RNU6-1216P, RNU6-1220P, RNU6-1223P, RNU6-1227P, RNU6-1231P, RNU6-1272P, RNU6-1276P, RNU6-1281P, RNU6-128P, RNU6-1291P,
RNU6-1298P, RNU6-12P, RNU6-1300P, RNU6-1306P, RNU6-1309P, RNU6-1322P, RNU6-1324P, RNU6-1327P, RNU6-1336P, RNU6-1338P, RNU6-135P, RNU6-140P, RNU6-143P, RNU6-144P, RNU6-148P, RNU6-15P, RNU6-163P, RNU6-169P, RNU6-170P, RNU6-178P, RNU6-188P, RNU6-195P, RNU6-197P, RNU6-205P, RNU6-209P,
RNU6-20P, RNU6-215P, RNU6-218P, RNU6-229P, RNU6-22P, RNU6-237P, RNU6-238P, RNU6-246P, RNU6-252P, RNU6-254P, RNU6-25P, RNU6-268P, RNU6-269P, RNU6-277P, RNU6-287P, RNU6-293P, RNU6-295P, RNU6-29P, RNU6-310P, RNU6-312P, RNU6-313P, RNU6-316P, RNU6-320P, RNU6-323P, RNU6-333P,
RNU6-344P, RNU6-356P, RNU6-363P, RNU6-365P, RNU6-369P, RNU6-378P, RNU6-380P, RNU6-384P, RNU6-394P, RNU6-406P, RNU6-409P, RNU6-40P, RNU6-411P, RNU6-425P, RNU6-430P, RNU6-431P, RNU6-433P, RNU6-438P, RNU6-44P, RNU6-454P, RNU6-463P, RNU6-470P, RNU6-472P, RNU6-490P, RNU6-501P,
RNU6-520P, RNU6-531P, RNU6-532P, RNU6-554P, RNU6-558P, RNU6-559P, RNU6-560P, RNU6-563P, RNU6-564P, RNU6-570P, RNU6-571P, RNU6-579P, RNU6-582P, RNU6-592P, RNU6-604P, RNU6-612P, RNU6-616P, RNU6-623P, RNU6-628P, RNU6-636P, RNU6-648P, RNU6-653P, RNU6-657P, RNU6-65P, RNU6-681P,
RNU6-682P, RNU6-689P, RNU6-693P, RNU6-7, RNU6-715P, RNU6-720P, RNU6-728P, RNU6-730P, RNU6-732P, RNU6-743P, RNU6-744P, RNU6-755P, RNU6-782P, RNU6-784P, RNU6-793P, RNU6-797P, RNU6-798P, RNU6-8, RNU6-800P, RNU6-813P, RNU6-821P, RNU6-822P, RNU6-833P, RNU6-841P, RNU6-842P,
RNU6-856P, RNU6-863P, RNU6-869P, RNU6-883P, RNU6-884P, RNU6-899P, RNU6-89P, RNU6-9, RNU6-900P, RNU6-918P, RNU6-920P, RNU6-927P, RNU6-928P, RNU6-929P, RNU6-92P, RNU6-933P, RNU6-938P, RNU6-946P, RNU6-951P, RNU6-952P, RNU6-975P, RNU6-992P, RNU6-993P, RNU6-997P, RNU6ATAC,
RNU6ATAC11P, RNU6ATAC19P, RNU6ATAC32P, RNU6ATAC39P, RNU7-1, RNU7-107P, RNU7-10P, RNU7-11P, RNU7-124P, RNU7-14P, RNU7-156P, RNU7-161P, RNU7-172P, RNU7-194P, RNU7-195P, RNU7-200P, RNU7-20P, RNU7-27P, RNU7-2P, RNU7-45P, RNU7-55P, RNU7-60P, RNU7-74P, RNU7-79P, RNU7-80P,
RNU7-81P, RNU7-84P, RNVU1-1, RNVU1-14, RNVU1-15, RNVU1-19, RNVU1-2, RNVU1-21, RNVU1-26, RNVU1-27, RNVU1-28, RNVU1-2A, RNVU1-3, RNVU1-31, RNVU1-34, RNVU1-4, RNVU1-6, RNVU1-7, RNY1, RNY1P1, RNY1P10, RNY1P11, RNY1P12, RNY1P16, RNY3,
RNY3P11, RNY4, RNY4P14, RNY4P20, RNY4P25, RNY4P9, RO60, ROBO1, ROBO3, ROBO4, ROCK1, ROCK1P1, ROCK2, ROGDI, ROM1, ROMO1, ROPN1L, ROR1, ROR1-AS1, ROR2, RORA, RORA-AS1, RORC, ROS1, RP1,
RP1L1, RP2, RP9, RP9P, RPA1, RPA2, RPA3, RPAIN, RPAP1, RPAP3, RPE, RPF1, RPF2, RPF2P2, RPGR, RPGRIP1L, RPH3A, RPH3AL, RPIA, RPL10, RPL10A, RPL10AP11, RPL10AP3, RPL10AP4, RPL10AP6,
RPL10P11, RPL10P12, RPL10P16, RPL10P4, RPL10P7, RPL11, RPL12, RPL12P25, RPL12P5, RPL13, RPL13A, RPL13AP27, RPL13P5, RPL14, RPL14P3, RPL14P6, RPL15, RPL15P11, RPL17, RPL17-C18orf32, RPL17P30, RPL17P36, RPL17P41, RPL17P5, RPL18,
RPL18A, RPL18AP1, RPL18AP14, RPL18AP2, RPL19, RPL19P14, RPL21, RPL21P1, RPL21P110, RPL21P116, RPL21P119, RPL21P12, RPL21P130, RPL21P18, RPL21P27, RPL21P40, RPL21P43, RPL21P5, RPL21P57, RPL21P59, RPL21P62, RPL21P64, RPL21P88, RPL21P89, RPL21P90,
RPL21P92, RPL21P95, RPL22, RPL22L1, RPL23, RPL23A, RPL23AP11, RPL23AP41, RPL23AP55, RPL23AP66, RPL23AP7, RPL23AP77, RPL23AP79, RPL23AP8, RPL23AP82, RPL23AP92, RPL23P11, RPL24, RPL24P9, RPL26, RPL26L1, RPL26L1-AS1, RPL26P13, RPL26P35, RPL27,
RPL27A, RPL27AP2, RPL27AP7, RPL27P1, RPL27P10, RPL27P3, RPL28, RPL29, RPL29P1, RPL3, RPL30, RPL30P10, RPL30P12, RPL30P9, RPL31, RPL31P24, RPL31P25, RPL31P28, RPL31P29, RPL31P43, RPL31P59, RPL31P6, RPL32, RPL32P20, RPL32P22,
RPL32P23, RPL32P3, RPL32P37, RPL34, RPL34-DT, RPL34P3, RPL34P9, RPL35, RPL35A, RPL35AP14, RPL35AP17, RPL36, RPL36A, RPL36A-HNRNPH2, RPL36AL, RPL36AP14, RPL36AP48, RPL36P1, RPL36P10, RPL36P17, RPL36P20, RPL36P6, RPL37, RPL37A, RPL37A-DT,
RPL37AP9, RPL37P18, RPL38, RPL39, RPL39L, RPL3P4, RPL4, RPL41, RPL4P6, RPL5, RPL5P24, RPL5P28, RPL5P34, RPL6, RPL7, RPL7A, RPL7AP42, RPL7AP55, RPL7AP6, RPL7AP60, RPL7AP74, RPL7AP80, RPL7AP82, RPL7AP83, RPL7L1,
RPL7L1P1, RPL7L1P8, RPL7P18, RPL7P25, RPL7P28, RPL7P29, RPL7P3, RPL7P30, RPL7P35, RPL7P52, RPL7P60, RPL8, RPL8P4, RPL8P5, RPL9, RPL9P24, RPL9P25, RPLP0, RPLP0P10, RPLP0P12, RPLP0P2, RPLP1, RPLP1P13, RPLP2, RPLP2P4,
RPN1, RPN2, RPP14, RPP21, RPP25L, RPP30, RPP38, RPP40, RPPH1, RPRD1A, RPRD1B, RPRD2, RPRM, RPS10, RPS10-NUDT3, RPS11, RPS11P4, RPS12, RPS12P29, RPS13, RPS13P4, RPS14, RPS14P1, RPS14P6, RPS15,
RPS15A, RPS15AP25, RPS15AP29, RPS15AP37, RPS15AP4, RPS15P1, RPS16, RPS16P3, RPS17, RPS17P10, RPS17P12, RPS17P6, RPS17P7, RPS18, RPS18P3, RPS19, RPS19BP1, RPS2, RPS20, RPS20P20, RPS20P23, RPS20P25, RPS20P28, RPS20P29, RPS20P9,
RPS21, RPS21-DT, RPS23, RPS23P3, RPS24, RPS25, RPS26, RPS26P19, RPS26P30, RPS27, RPS27A, RPS27AP6, RPS27L, RPS27P30, RPS27P5, RPS28, RPS29, RPS29P26, RPS29P28, RPS2P10, RPS2P21, RPS2P3, RPS2P33, RPS2P34, RPS2P36,
RPS2P37, RPS2P40, RPS2P46, RPS2P53, RPS3, RPS3A, RPS3AP10, RPS3AP20, RPS3P2, RPS3P3, RPS4X, RPS4XP1, RPS4XP12, RPS4XP16, RPS4Y1, RPS5, RPS5P5, RPS6, RPS6KA1, RPS6KA2, RPS6KA3, RPS6KA4, RPS6KA5, RPS6KB1, RPS6KB2,
RPS6KC1, RPS6KL1, RPS6P11, RPS6P17, RPS6P8, RPS7, RPS7P1, RPS8, RPS9, RPSA, RPSAP11, RPSAP15, RPSAP2, RPSAP28, RPSAP31, RPSAP46, RPSAP52, RPSAP65, RPSAP74, RPTOR, RPUSD1, RPUSD2, RPUSD3, RPUSD4, RRAD,
RRAGA, RRAGB, RRAGC, RRAGC-DT, RRAGD, RRAS, RRAS2, RRBP1, RREB1, RRM1, RRM2, RRM2B, RRM2P4, RRN3, RRP1, RRP12, RRP15, RRP1B, RRP36, RRP7A, RRP8, RRP9, RRS1, RRS1-DT, RSAD1,
RSAD2, RSBN1, RSBN1L, RSF1, RSKR, RSL1D1, RSL24D1, RSPH1, RSPH1-DT, RSPH14, RSPH3, RSPH4A, RSPO1, RSPO2, RSPRY1, RSRC1, RSRC2, RSRP1, RSU1, RTBDN-AS1, RTCA, RTCB, RTEL1, RTEL1-TNFRSF6B, RTF1,
RTF2, RTKN, RTL10, RTL3, RTL5, RTL6, RTL8A, RTL8B, RTL8C, RTL9, RTN2, RTN3, RTN4, RTN4IP1, RTN4R, RTN4RL1, RTN4RL1-AS1, RTP1, RTP2, RTP4, RTRAF, RTTN, RUBCN, RUBCNL, RUFY1,
RUFY3, RUFY4, RUMY1, RUMY2, RUNDC1, RUNDC3A, RUNDC3B, RUNX1T1, RUNX2, RUNX3, RUSC1, RUSC1-AS1, RUSC2, RUSF1, RUSF1-DT, RUVBL1, RUVBL1-AS1, RUVBL2, RWDD1, RWDD2A, RWDD3, RWDD3-DT, RWDD4, RXFP1, RXFP4,
RXRA, RXRB, RXYLT1-AS1, RYR1, RYR2, RYR3, S100A1, S100A10, S100A11, S100A12, S100A13, S100A14, S100A16, S100A2, S100A3, S100A4, S100A5, S100A6, S100A7, S100A7A, S100A8, S100A9, S100PBP, S100Z, S1PR1,
S1PR3, S1PR4, S1PR5, SAA1, SAA2, SAA2-SAA4, SAAL1, SAC3D1, SACK1A, SACK1B, SACK1C, SACK1D, SACK1E, SACK1F, SACK1G, SACK1H, SACM1L, SAE1, SAFB, SAFB2, SAG, SAGE1, SALL1, SALL2, SALL4,
SALRNA2, SAMD10, SAMD11, SAMD12, SAMD13, SAMD3, SAMD4A, SAMD4B, SAMD5, SAMD7, SAMD8, SAMD9, SAMD9L, SAMM50, SAMMSON, SAMSN1, SAMSN1-AS1, SAMTOR, SANBR, SAP130, SAP18, SAP30, SAP30-DT, SAP30BP, SAP30BP-AS1,
SAP30L, SAP30L-AS1, SAPCD2, SAR1A, SAR1B, SARAF, SARDH, SARM1, SARNP, SARS1, SARS2, SART1, SART3, SASH1, SASS6, SAT1, SAT1-DT, SAT2, SATB1, SATB2, SAV1, SAXO1, SAXO2, SAXO3, SAXO5,
SAXO6, SAYSD1, SBDS, SBDSP1, SBF1, SBF2, SBF2-AS1, SBNO1, SBNO1-AS1, SBNO2, SBSN, SC5D, SCAANT1, SCAF1, SCAF11, SCAF8, SCAI, SCAMP1, SCAMP1-AS1, SCAMP2, SCAMP3, SCAMP4, SCAMP5, SCAND1, SCAND3,
SCAND3-AS1, SCAP, SCARA3, SCARA5, SCARB1, SCARB2, SCARF1, SCARF2, SCARNA13, SCARNA16, SCARNA17, SCARNA2, SCARNA20, SCARNA6, SCART1, SCAT1, SCAT2, SCAT8, SCCPDH, SCD, SCDAL, SCEL, SCFD1, SCFD2, SCG2,
SCG3, SCG5, SCGB2A2, SCGB2B2, SCHIP1, SCHLAP1, SCIMP, SCIN, SCIRT, SCLT1, SCLY, SCMH1, SCML1, SCML2, SCML4, SCN1A, SCN1B, SCN2A, SCN2B, SCN3B, SCN4A, SCN4B, SCN5A, SCN8A, SCN9A,
SCNN1A, SCNN1D, SCO1, SCO2, SCOC, SCP2, SCPEP1, SCRG1, SCRIB, SCRN2, SCRN3, SCRT2, SCTR, SCTR-AS1, SCUBE1, SCUBE1-AS1, SCUBE2, SCYL2, SCYL2P1, SCYL3, SDAD1, SDAD1P1, SDC1, SDC2, SDC3,
SDCBP, SDCBP2, SDCBP2-AS1, SDCCAG8, SDE2, SDF2, SDF2L1, SDF4, SDHA, SDHAF1, SDHAF2, SDHAF3, SDHAF4, SDHAP1, SDHAP2, SDHB, SDHC, SDHD, SDK1, SDK1-AS1, SDK2, SDR16C5, SDR39U1, SDS, SDSL,
SEC11A, SEC11C, SEC13, SEC14L1, SEC14L2, SEC14L5, SEC14L6, SEC16A, SEC1P, SEC22A, SEC22B, SEC22C, SEC23A, SEC23A-AS1, SEC23B, SEC23IP, SEC24A, SEC24B, SEC24B-AS1, SEC24C, SEC24D, SEC31A, SEC31B, SEC61A1, SEC61A2,
SEC61B, SEC61G, SEC61G-DT, SEC62, SEC63, SECISBP2, SECISBP2L, SEH1L, SEL1L, SEL1L2, SEL1L3, SELE, SELENBP1, SELENOF, SELENOH, SELENOI, SELENOK, SELENOM, SELENOO, SELENOOLP, SELENOP, SELENOS, SELENOT, SELENOW, SELL,
SELPLG, SEM1, SEMA3A, SEMA3B, SEMA3C, SEMA3D, SEMA3F, SEMA3G, SEMA4A, SEMA4B, SEMA4C, SEMA4D, SEMA4F, SEMA5A, SEMA5B, SEMA6A, SEMA6B, SEMA6C, SENCR, SENP1, SENP2, SENP5, SENP6, SENP8, SEPHS1,
SEPHS2, SEPSECS, SEPTIN1, SEPTIN10, SEPTIN11, SEPTIN2, SEPTIN3, SEPTIN4, SEPTIN4-AS1, SEPTIN5, SEPTIN7, SEPTIN7-DT, SEPTIN7P1, SEPTIN7P11, SEPTIN7P12, SEPTIN7P13, SEPTIN7P2, SEPTIN7P9, SEPTIN8, SEPTIN9, SEPTIN9-DT, SERAC1, SERBP1, SERF2, SERGEF,
SERHL2, SERINC1, SERINC2, SERINC3, SERINC4, SERP1, SERPINA1, SERPINA13P, SERPINA2, SERPINA3, SERPINA4, SERPINA5, SERPINB1, SERPINB10, SERPINB11, SERPINB13, SERPINB2, SERPINB3, SERPINB4, SERPINB5, SERPINB6, SERPINB7, SERPINB8, SERPIND1, SERPINE1,
SERPINE2, SERPINE3, SERPINF1, SERPING1, SERPINH1, SERPINI1, SERTAD1, SERTAD2, SERTAD3, SERTAD3-AS1, SERTAD4, SERTM2, SESN1, SESN2, SESN3, SESTD1, SET, SETBP1, SETD1A, SETD2, SETD3, SETD4, SETD5, SETD6, SETD9,
SETDB1, SETDB2, SETMAR, SETX, SEZ6, SEZ6L, SEZ6L2, SF1, SF3A2, SF3A3, SF3A3P1, SF3B1, SF3B2, SF3B3, SF3B4, SF3B5, SF3B6, SFI1, SFMBT2, SFN, SFPQ, SFR1, SFRP1, SFRP4, SFSWAP,
SFT2D1, SFT2D2, SFT2D3, SFTA1P, SFTA2, SFTA3, SFTPA2, SFTPB, SFTPC, SFTPD, SFXN1, SFXN2, SFXN3, SFXN4, SFXN5, SGCA, SGCB, SGCD, SGCE, SGF29, SGIP1, SGK1, SGK2, SGK3, SGMS1,
SGMS2, SGO1, SGO2, SGPL1, SGPP1, SGPP2, SGSH, SGSM1, SGSM2, SGSM3, SGTA, SGTB, SH2B1, SH2B2, SH2B3, SH2D1B, SH2D2A, SH2D3A, SH2D3C, SH2D4A, SH2D5, SH2D6, SH2D7, SH3BGR, SH3BGRL,
SH3BGRL3, SH3BP1, SH3BP2, SH3BP4, SH3BP5, SH3BP5L, SH3D19, SH3GL1, SH3GL3, SH3GLB1, SH3GLB2, SH3KBP1, SH3PXD2A-AS1, SH3RF1, SH3RF2, SH3TC1, SH3TC2-DT, SH3YL1, SHANK1, SHANK2, SHARPIN, SHB, SHBG, SHC1, SHC3,
SHC4, SHCBP1, SHCBP1L, SHD, SHF, SHFL, SHISA5, SHISAL1, SHKBP1, SHLD1, SHLD3, SHMT1, SHMT2, SHOC1, SHOC2, SHPK, SHPRH, SHQ1, SHROOM2, SHROOM3, SHTN1, SIAE, SIAH1, SIAH2, SIDT2,
SIGIRR, SIGLEC15, SIGLEC6, SIGLECL1, SIGMAR1, SIK2, SIK3, SIKE1, SIL1, SIM1, SIM2, SIN3A, SIN3B, SINHCAF, SIPA1, SIPA1L1, SIPA1L1-AS1, SIPA1L2, SIPA1L3, SIRAL1, SIRAL2, SIRLNT, SIRPA, SIRPB1, SIRPB2,
SIRPG, SIRT1, SIRT2, SIRT3, SIRT4, SIRT5, SIRT6, SIRT7, SIVA1, SIX1, SIX2, SIX4, SIX5, SKA1, SKA2, SKA3, SKAP2, SKI, SKIC2, SKIC3, SKIC8, SKIDA1, SKIL, SKOR1-AS1, SKP1,
SKP1P5, SKP2, SLA, SLAIN1, SLAIN2, SLAMF1, SLAMF7, SLAMF9, SLBP, SLC10A3, SLC10A6, SLC10A7, SLC11A1, SLC11A2, SLC12A2, SLC12A2-DT, SLC12A4, SLC12A6, SLC12A7, SLC12A8, SLC12A9, SLC12A9-AS1, SLC13A3, SLC13A4, SLC13A5,
SLC14A1, SLC14A2, SLC15A2, SLC15A3, SLC15A4, SLC16A1, SLC16A10, SLC16A13, SLC16A3, SLC16A5, SLC16A6, SLC16A7, SLC17A2, SLC17A4, SLC17A5, SLC17A7, SLC17A8, SLC18B1, SLC19A1, SLC19A2, SLC19A3, SLC1A1, SLC1A2-AS1, SLC1A3, SLC1A3-AS1,
SLC1A4, SLC1A5, SLC1A7, SLC20A1, SLC20A2, SLC22A11, SLC22A16, SLC22A17, SLC22A2, SLC22A20P, SLC22A23, SLC22A31, SLC22A4, SLC22A5, SLC23A2, SLC24A1, SLC24A2, SLC24A4, SLC25A1, SLC25A10, SLC25A11, SLC25A12, SLC25A13, SLC25A14, SLC25A15,
SLC25A16, SLC25A17, SLC25A19, SLC25A1P5, SLC25A20, SLC25A21, SLC25A22, SLC25A23, SLC25A24, SLC25A25, SLC25A26, SLC25A27, SLC25A28, SLC25A29, SLC25A3, SLC25A30, SLC25A32, SLC25A33, SLC25A35, SLC25A36, SLC25A37, SLC25A38, SLC25A39, SLC25A3P1, SLC25A4,
SLC25A40, SLC25A42, SLC25A43, SLC25A44, SLC25A45, SLC25A46, SLC25A5, SLC25A5-AS1, SLC25A51, SLC25A53, SLC25A5P5, SLC25A6, SLC26A1, SLC26A10P, SLC26A11, SLC26A2, SLC26A4, SLC26A6, SLC26A8, SLC26A9, SLC27A1, SLC27A3, SLC27A4, SLC27A5, SLC28A2-AS1,
SLC28A3, SLC28A3-AS1, SLC29A1, SLC29A3, SLC2A1, SLC2A1-DT, SLC2A11, SLC2A12, SLC2A13, SLC2A14, SLC2A3, SLC2A4, SLC2A6, SLC2A8, SLC2A9, SLC2A9-AS1, SLC30A1, SLC30A10, SLC30A4, SLC30A5, SLC30A6, SLC30A6-DT, SLC30A8, SLC30A9, SLC31A1,
SLC31A2, SLC33A1, SLC33A2, SLC34A1, SLC35A1, SLC35A2, SLC35A3, SLC35A4, SLC35A5, SLC35B1, SLC35B2, SLC35B3, SLC35B4, SLC35C1, SLC35D1, SLC35D4, SLC35E1, SLC35E2B, SLC35E3, SLC35E4, SLC35F2, SLC35F3, SLC35F4, SLC35F5, SLC35F6,
SLC35G2, SLC35H1, SLC36A1, SLC36A3, SLC36A4, SLC37A1, SLC37A2, SLC37A3, SLC37A4, SLC38A1, SLC38A10, SLC38A11, SLC38A12, SLC38A2, SLC38A2-AS1, SLC38A4-AS1, SLC38A6, SLC38A7, SLC38A8, SLC38A9, SLC39A1, SLC39A10, SLC39A11, SLC39A12-AS1, SLC39A13,
SLC39A13-AS1, SLC39A14, SLC39A2, SLC39A3, SLC39A6, SLC39A7, SLC39A8, SLC39A9, SLC3A1, SLC3A2, SLC40A1, SLC41A1, SLC41A2, SLC41A3, SLC41A3-AS1, SLC43A1, SLC43A2, SLC43A3, SLC44A1, SLC44A3, SLC44A3-AS1, SLC44A4, SLC45A2, SLC45A4, SLC46A1,
SLC46A3, SLC47A1, SLC47A2, SLC48A1, SLC49A3, SLC49A4, SLC4A11, SLC4A1AP, SLC4A2, SLC4A3, SLC4A4, SLC4A5, SLC4A7, SLC4A8, SLC4A8-AS1, SLC4A9, SLC50A1, SLC51A, SLC51B, SLC5A3, SLC5A4, SLC5A4-AS1, SLC5A6, SLC5A8, SLC60A1,
SLC60A2, SLC60A2-DT, SLC60A2P1, SLC61A1, SLC66A1, SLC66A1LP, SLC66A2, SLC66A2P2, SLC66A3, SLC67A1, SLC68A1, SLC6A1, SLC6A1-AS1, SLC6A11, SLC6A12, SLC6A13, SLC6A15, SLC6A16, SLC6A17, SLC6A19, SLC6A3, SLC6A6, SLC6A8, SLC71A1, SLC71A2,
SLC71A3P, SLC75A1, SLC7A1, SLC7A10, SLC7A11, SLC7A11-AS1, SLC7A2, SLC7A4, SLC7A5P1, SLC7A6, SLC7A6OS, SLC7A7, SLC7A8, SLC7A9, SLC8A1, SLC8A2, SLC8A3, SLC8B1, SLC9A1, SLC9A4, SLC9A5, SLC9A6, SLC9A8, SLC9A9, SLC9B1,
SLC9B2, SLC9C2, SLC9D1, SLCO2B1, SLCO3A1, SLCO4A1, SLCO4A1-AS1, SLCO5A1, SLCO5A1-AS1, SLEAR, SLF1, SLF2, SLFN11, SLFN12, SLFN12L, SLFN13, SLFN5, SLFNL1-AS1, SLIT2, SLIT3, SLITRK6, SLK, SLMAP, SLN, SLPI,
SLTM, SLU7, SLX4, SLX4IP, SLX9, SMAD1, SMAD2, SMAD3, SMAD3-AS1, SMAD4, SMAD5, SMAD6, SMAD7, SMAGP, SMAP1, SMAP2, SMARCA2, SMARCA4, SMARCA5, SMARCAD1, SMARCAD1-DT, SMARCAL1, SMARCB1, SMARCC1, SMARCC2,
SMARCD1, SMARCD2, SMARCD3, SMARCE1, SMARCE1P5, SMC1A, SMC1B, SMC2, SMC3, SMC4, SMC5, SMC6, SMCO2, SMCO4, SMCR8, SMDT1, SMG1, SMG1P1, SMG1P3, SMG1P5, SMG5, SMG6, SMG7, SMG7-AS1, SMG8,
SMG9, SMIM1, SMIM10, SMIM10L1, SMIM10L2B, SMIM12, SMIM13, SMIM14, SMIM14-DT, SMIM15, SMIM2-AS1, SMIM20, SMIM21, SMIM26, SMIM29, SMIM29-AS1, SMIM3, SMIM30, SMIM31, SMIM35, SMIM36, SMIM47, SMIM5, SMIM7, SMKR1,
SMNDC1, SMOC1, SMOC2, SMOX, SMPD1, SMPD2, SMPD3, SMPD4, SMPD4BP, SMPD4P1, SMPDL3A, SMS, SMTN, SMTNL1, SMU1, SMUG1, SMUG1-AS1, SMURF2, SMYD1, SMYD2, SMYD3, SMYD3-AS1, SMYD4, SMYD5, SNAI1,
SNAI2, SNAI3, SNAI3-AS1, SNAP23, SNAP25, SNAP25-AS1, SNAP29, SNAP47, SNAP91, SNAPC1, SNAPC2, SNAPC3, SNAPC5, SNAPIN, SNCA, SNCAIP, SNCAIP-AS2, SNCAIP-AS3, SNCG, SND1, SNED1, SNF8, SNHG1, SNHG10, SNHG11,
SNHG12, SNHG15, SNHG16, SNHG17, SNHG19, SNHG20, SNHG21, SNHG25, SNHG26, SNHG28, SNHG29, SNHG3, SNHG31, SNHG32, SNHG33, SNHG4, SNHG5, SNHG7, SNHG8, SNIP1, SNORA13, SNORA14B, SNORA16A, SNORA17A, SNORA17B,
SNORA21, SNORA21B, SNORA24, SNORA24B, SNORA26, SNORA2B, SNORA38, SNORA3A, SNORA48, SNORA49, SNORA50C, SNORA57, SNORA63, SNORA63B, SNORA70G, SNORA70H, SNORA72, SNORA73A, SNORA74D, SNORA78, SNORA80A, SNORA81, SNORA84, SNORA9, SNORC,
SNORD101, SNORD104, SNORD105, SNORD11, SNORD113-2, SNORD114-1, SNORD114-11, SNORD114-12, SNORD114-13, SNORD114-15, SNORD114-16, SNORD114-18, SNORD114-19, SNORD114-20, SNORD114-21, SNORD114-22, SNORD114-23, SNORD114-24, SNORD114-26, SNORD114-27, SNORD114-28, SNORD114-29, SNORD114-31, SNORD114-5, SNORD114-9,
SNORD115-35, SNORD116-2, SNORD116-9, SNORD118, SNORD12B, SNORD12C, SNORD13, SNORD15A, SNORD15B, SNORD17, SNORD18A, SNORD1B, SNORD2, SNORD20, SNORD24, SNORD25, SNORD26, SNORD27, SNORD37, SNORD38A, SNORD3D, SNORD3G, SNORD3J, SNORD42B, SNORD43,
SNORD45C, SNORD46, SNORD48, SNORD49A, SNORD50B, SNORD52, SNORD53B, SNORD54, SNORD55, SNORD58B, SNORD59A, SNORD60, SNORD61, SNORD63, SNORD70, SNORD70B, SNORD77B, SNORD83A, SNORD84, SNORD88C, SNORD93, SNORD95, SNPH, SNRK, SNRNP200,
SNRNP25, SNRNP27, SNRNP35, SNRNP40, SNRNP48, SNRNP70, SNRPA, SNRPA1, SNRPA1-DT, SNRPB, SNRPB2, SNRPC, SNRPD1, SNRPD2, SNRPD3, SNRPE, SNRPF, SNRPF-DT, SNRPG, SNRPN, SNTB1, SNTB2, SNTG1, SNU13, SNUPN,
SNURF, SNW1, SNX1, SNX10, SNX10-AS1, SNX11, SNX12, SNX13, SNX14, SNX15, SNX16, SNX17, SNX18, SNX19, SNX2, SNX20, SNX21, SNX24, SNX25, SNX25P1, SNX27, SNX29, SNX29P2, SNX3, SNX30,
SNX30-DT, SNX32, SNX33, SNX4, SNX5, SNX6, SNX8, SNX9, SOAT1, SOAT2, SOCS1, SOCS2, SOCS2-AS1, SOCS3, SOCS3-DT, SOCS4, SOCS5, SOCS5P1, SOCS6, SOCS7, SOD1, SOD2, SOD3, SON, SORBS1,
SORBS2, SORBS3, SORCS1, SORCS2, SORCS3, SORD, SORD2P, SORL1, SORL1-AS1, SORT1, SOS1, SOS2, SOSTDC1, SOWAHB, SOWAHC, SOWAHD, SOX12, SOX13, SOX15, SOX2, SOX2-OT, SOX5, SOX5-AS1, SOX6, SOX8,
SOX9, SOX9-AS1, SP1, SP100, SP110, SP140, SP140L, SP2, SP3, SP4, SP5, SP6, SP7, SP8, SP9, SPA17, SPAAR, SPACA3, SPACA5, SPACA6, SPACA9, SPAG1, SPAG16, SPAG17, SPAG4,
SPAG5, SPAG7, SPAG8, SPAG9, SPANXN4, SPARC, SPARCL1, SPART, SPART-AS1, SPAST, SPATA1, SPATA12, SPATA13, SPATA13-AS1, SPATA17, SPATA2, SPATA20, SPATA22, SPATA24, SPATA2L, SPATA2P1, SPATA31B1P, SPATA31G1, SPATA33, SPATA4,
SPATA41, SPATA6, SPATA7, SPATC1, SPATC1L, SPATS2, SPATS2L, SPC24, SPC25, SPCS1, SPCS2, SPCS3, SPCS3-AS1, SPDEF, SPDL1, SPDYA, SPDYC, SPDYE5, SPECC1, SPECC1-DT, SPECC1L, SPECC1P2, SPEF1, SPEF2, SPEG,
SPEM3, SPEN, SPEN-AS1, SPG11, SPG21, SPHK1, SPHK2, SPI1, SPICE1, SPIDR, SPIN2B, SPIN4, SPINDOC, SPINK13, SPINK4, SPINK5, SPINK6, SPINK7, SPINT1, SPINT1-AS1, SPINT2, SPIRE1, SPIRE2, SPMIP1, SPMIP3P1,
SPMIP4, SPMIP5, SPMIP6, SPMIP8, SPN, SPNS1, SPNS2, SPNS3, SPOCD1, SPOCK1, SPON1, SPON2, SPOP, SPOUT1, SPP2, SPPL2A, SPPL2B, SPPL3, SPR, SPRED1, SPRED2, SPRED3, SPRING1, SPRR1B, SPRR2D,
SPRR3, SPRR5, SPRTN, SPRY1, SPRY2, SPRY4, SPRYD3, SPRYD4, SPRYD7, SPSB1, SPSB3, SPSB4, SPTA1, SPTAN1, SPTB, SPTBN1, SPTBN2, SPTBN4, SPTBN5, SPTLC1, SPTLC2, SPTSSA, SPTSSB, SPTY2D1, SPX,
SQLE, SQLE-DT, SQOR, SQSTM1, SRA1, SRBD1, SRC, SRCAP, SRCAP-AS1, SRCIN1, SRD5A1, SRD5A3, SRD5A3-AS1, SREBF1, SREBF2, SREK1, SREK1IP1, SRF, SRFBP1, SRGAP1, SRGAP2, SRGAP2C, SRGAP3, SRGAP3-AS2, SRGAP3-AS3,
SRGN, SRI, SRI-AS1, SRM, SRMS, SRP14, SRP14-DT, SRP19, SRP54, SRP68, SRP72, SRP72P1, SRP9, SRPK1, SRPK2, SRPK3, SRPRA, SRPRB, SRPX, SRPX2, SRR, SRRD, SRRM1, SRRM2, SRRM2-AS1,
SRRM3, SRRM5, SRRT, SRSF1, SRSF10, SRSF11, SRSF2, SRSF3, SRSF4, SRSF5, SRSF6, SRSF7, SRSF9, SRXN1, SS18, SS18L1, SS18L2, SSB, SSBP1, SSBP2, SSBP3, SSBP4, SSC4D, SSC5D, SSH1
